FAM162A (Homo sapiens): relations recorded in MSigDB transcription factor motif sets

FAM162A has its expression controlled by AR; ESRRA; GATA1; HIF1A; PAX3; PAX4; TCF3; YY1.